# spindle assembly defective early emb

Organism: Caenorhabditis elegans
Source: WormBase phenotype annotations

Early embryos exhibit defects in the aggregation, arrangement and bonding together of a set of components to form the spindle, the array of microtubules and associated molecules that serves to move duplicated chromosomes apart.

Genes whose perturbation gives this phenotype (28):
- dnj-12 (DNaJ domain (prokaryotic heat shock protein)): (RNAi) WBPaper00004811
- tbg-1 (Tubulin gamma chain): (allele) WBPaper00003469; (RNAi) WBPaper00025054; (RNAi) WBPaper00005565
- ran-3 (Regulator of chromosome condensation): (RNAi) WBPaper00040861
- sas-4 (Spindle assembly abnormal protein 4): (RNAi) WBPaper00025054; (RNAi) WBPaper00024227
- spd-5 (Spindle-defective protein 5): (RNAi) WBPaper00004811
- zyg-9 (Zygote defective protein 9): (RNAi) WBPaper00005565
- zyg-1 (putative serine/threonine-protein kinase zyg-1): (allele) WB:WBVar00000348; (RNAi) WBPaper00025054; (RNAi) WBPaper00024227; 1 more
- ran-1 (GTP-binding nuclear protein ran-1): (RNAi) WBPaper00040861
- tba-2 (Tubulin alpha-2 chain): (RNAi) WBPaper00004811
- epg-2 (Ectopic P granules protein 2): (RNAi) WBPaper00004811
- K07C11.11 (ncRNA): (RNAi) WBPaper00005565; (RNAi) WBPaper00005041
- K07C11.12 (ncRNA): (RNAi) WBPaper00005565
- mdf-2 (HORMA domain-containing protein;Mitotic spindle assembly checkpoint protein MAD2A): (RNAi) WBPaper00032463
- pck-2 (Phosphoenolpyruvate carboxykinase): (RNAi) WBPaper00005565
- dhc-1 (Dynein heavy chain, cytoplasmic): (RNAi) WBPaper00040861
- F10E9.11 (rRNA-processing protein FYV7): (RNAi) WBPaper00025054
- spd-2 (Spindle-defective protein 2): (allele) WBPaper00004200; (RNAi) WBPaper00025054; (RNAi) WBPaper00013494; 1 more
- tpxl-1 (TPX2 domain-containing protein): (RNAi) WBPaper00004811
- sas-2: (allele) WBPaper00003469
- lmn-1 (Lamin-1): (RNAi) WBPaper00040861
- sas-5 (Spindle assembly abnormal protein 5): (RNAi) WBPaper00025054; (RNAi) WBPaper00024227
- sur-6 (Serine/threonine-protein phosphatase 2A regulatory subunit sur-6): (RNAi) WBPaper00025054
- sas-6 (Spindle assembly abnormal protein 6): (RNAi) WBPaper00025054
- sas-1 (C2 domain-containing protein): (allele) WBPaper00003469
- tba-1 (Tubulin alpha chain): (RNAi) WBPaper00004811
- air-1 (Aurora kinase): (RNAi) WBPaper00025054; (RNAi) WBPaper00005565; (RNAi) WBPaper00005041; 1 more
- gip-1 (Gamma tubulin complex component protein N-terminal domain-containing protein;Gamma-tubulin complex component): (RNAi) WBPaper00025054
- pfd-3 (putative prefoldin subunit 3): (RNAi) WBPaper00025054

Identifier: WBPhenotype:0000628
Parent terms: is a mitotic spindle defective early emb; is a spindle assembly defective
